# hsa-miR-3141

Organism: Homo sapiens
Source: Harmonizome dataset TargetScan Predicted Conserved microRNA Targets
Set type: microRNA
Association: target gene-microRNA associations predicted using conserved miRNA seed sequences
Measurement: association by computational motif search

Genes (11):
- RAI1 (retinoic acid induced 1)
- PTK7 (protein tyrosine kinase 7 (inactive))
- DESI1 (desumoylating isopeptidase 1)
- ELK1 (ETS transcription factor ELK1)
- TNF (tumor necrosis factor)
- CUX1 (cut like homeobox 1)
- AXIN2 (axin 2)
- ITGA10 (integrin subunit alpha 10)
- SP6 (Sp6 transcription factor)
- MOCS1 (molybdenum cofactor synthesis 1)
- KMT2D (lysine methyltransferase 2D)

Link: http://www.targetscan.org/cgi-bin/targetscan/vert_70/targetscan.cgi?mirg=hsa-miR-3141
